MED6 (mediator complex subunit 6)
Homo sapiens, RegNetwork

Targets (7):
- MED25 (mediator complex subunit 25)
- MED8 (mediator complex subunit 8)
- MED9 (mediator complex subunit 9)
- PARP1 (poly(ADP-ribose) polymerase 1)
- RARA (retinoic acid receptor alpha)
- SMAD1 (SMAD family member 1)
- SMAD2 (SMAD family member 2)
